ZNF536 (zinc finger protein 536)
Homo sapiens, ChEA3 tissue library, prostate

Content: genes co-expressed with the factor in samples of this tissue

Co-expressed genes (300):
GLUD2, TMEM229A, ADAD2, APOA1, SLC7A4, PHF24, PRICKLE2, LAMA2, LMOD1, HSD17B3, VWF, MEI4, RP11-844P9.2, MAMDC2, CLEC12B, GNG2, SYNM, BOD1L2, ITGA9, CDH23, TRPC5OS, FAM153B, KIAA1210, RP13-726E6.2, TRIOBP,
RP1-172N19.1, POM121L9P, AF011889.5, MMD2, GRIFIN, CST9L, PRND, SSTR3, SLC45A4, DPEP1, DEFB119, NR5A1, PRM2, MAGEB1, DEFB123, FATE1, PRM1, GATA5, H2BC1, GRIN2A, EPPIN-WFDC6, SYCN, FGF10, DHH, OOSP2,
RAB40A, H2AC1, SERPINA5, GATA4, UBE2Q2P1, NXF3, ASXL3, FAM90A2P, CYP2G1P, NFATC3, CCDC180, TBX22, DCAF8L2, SMCP, CSPG4P11, ZNF512, OR2A1, C16orf82, ZNF831, SIGLEC6, TKTL1, TKTL2, BMS1P3, AC055876.1, RRN3P2,
AKAP4, CTXND1, GOLGA8O, ABCB1, KIZ, ANKFN1, CAPN3, RTL9, IDSP1, WFIKKN2, CYP4F24P, RP11-17M15.2, GPR79P, EIF4ENIF1, RPL23AP51, RP4-809F18.1, CLVS2, RP13-33H18.1, ENPP7P1, RP11-212P7.1, MALRD1, LILRA4, RP11-407P15.1, RP11-23J9.7, CSPG4,
TRGV5, AC004381.8, RP11-726G1.1, RP11-303G3.6, AKR1C8, ARSLP1, ZNF705A, AC027682.1, RP11-382B18.5, CD99P1, RP11-536C10.20, GPR65, ALPI, RP11-433C9.3, TMEM247, OR5AH1P, RP11-605P22.1, PPP1R2P1, RP11-192I24.1, DEFB109B, SUPT20HL2, PARP4P3, CLDN34, RP11-15B24.3, AC025263.3,
AC073135.8, CICP6, REG3A, RP11-403P17.5, CSH1, RP11-697N18.3, GLUD1P6, BMS1P21, FAM90A24, GOLGA8M, RP11-402G3.5, IGKJ2, RP11-506K19.1, CCDC33, GOLGA2P2Y, CLCP1, DEFB131A, SH3BP5, SIGLEC22P, RP11-586K12.13, RP5-937E21.8, BMS1P7, GS1-124K5.8, RP11-157L3.6, RP11-343C2.7,
RP11-795F19.5, AC093063.2, OR8T1P, HSFY2, RP11-1277A3.2, RP11-403I13.4, RP11-885B4.2, XX-FW81066F1.2, BPIFB9P, RP13-228J13.10, RP11-1221G12.2, TRGV1, TSSK1B, PFN1P3, ANTXRLP1, RPL13P6, GS1-600G8.4, RP11-481L19.3, AC007228.8, OR5BT1P, FAM238A, GRIP2, GS1-259H13.13, RP11-536C10.12, CSH2,
CTD-2285G11.1, PGA5, ENPP7P7, SPDYE18, REEP1, ZBTB32, CSPG4P5, RP11-342A23.1, ANKRD62P1, LDC1P, EEF1DP2, DEFB109D, SAA2-SAA4, CTD-2313N18.7, RP11-182J1.14, RP4-614O4.11, AP005242.1, AC005779.2, CTD-2666L21.1, RP11-727A23.8, ATXN3L, RBMY2BP, ENDOU, RP11-215A19.2, OR7E101P,
OR6E1P, RAB40AL, CHST4, PLXNC1, UBE2Q2P11, IGKJ1, DDX4, IL21, VPS11, AC016582.2, PRKG1, TRGV4, RP11-23J9.6, RP11-505K9.4, CTD-2547E10.6, PKD1L3, EEF1DP7, AL365273.1, BMS1P2, OR2A9P, CTXN2, RP13-210D15.9, INHCAP, RP11-100G15.10, VSIG1,
RP11-508N22.9, RP13-210D15.4, TPTE2P5, MRAP, FAM74A3, RP11-96C23.11, ANKRD18CP, RP11-106M3.2, ZNF705EP, AC093724.2, LGALS17A, ESRRAP2, ZNF550, KLF17P2, IQSEC3, TPTEP1, RP11-193F5.4, AFF2, MRPL35P3, TCP10L, RP11-123K3.4, CTD-2649C14.1, RP11-69H7.2, CCDC175, CYP4A26P,
RP11-236F9.2, RNASE4, RFPL1, SUGT1, RP1-37E16.12, TRPV2, DEFB109A, HDGFL1, PPP1R2P4, ADGRG3, FDPSP7, ENPP7P3, CLEC20A, PRSS51, RP11-474N8.9, TBC1D26, SPATA8, CYP19A1, SLC6A21P, DMBT1, UBE2Q2P6, C5orf67, ZFP92, RP11-98L5.5, RP11-64D22.5,
BCRP7, MRPL42P4, AC023908.1, PGBD4P3, NR2E3, OR5BK1P, LINC00674, GBGT1, AC090774.2, ENPP7P4, CELF6, DCAF12L1, C3orf85, R3HDM2, TRDC, RP11-100G15.12, AP002884.2, FIGNL2, SNX33P1, OR5E1P, SLC71A3P, CTB-161M19.2, ZNF154, RP11-77K12.5, PTP4A1P6
